Organism: Gallus gallus
Source: Gene Ontology annotations
Aspect: biological process
Evidence codes: IEA electronic annotation

Genes annotated directly: involved in, IEA (5):
- ADA (adenosine deaminase)
- AMPD1 (adenosine monophosphate deaminase 1)
- ADSL (adenylosuccinate lyase)
- AMPD2 (adenosine monophosphate deaminase 2)
- AMPD3 (adenosine monophosphate deaminase 3)

Further genes annotated to more specific terms (15):
ADK ADSS1 ADSS2 APRT APRTL ATIC GART GARTL GMPS HPRT1 IMPDH2 LOC769866 NUDT2 PAICS PPAT

GO term: purine ribonucleoside monophosphate biosynthetic process
The chemical reactions and pathways resulting in the formation of purine ribonucleoside monophosphate, a compound consisting of a purine base linked to a ribose sugar esterified with phosphate on the sugar.
Identifier: GO:0009168
Synonyms: purine ribonucleoside monophosphate anabolism; purine ribonucleoside monophosphate biosynthesis; purine ribonucleoside monophosphate formation; purine ribonucleoside monophosphate synthesis
Parent terms: is a purine nucleoside monophosphate biosynthetic process; is a ribonucleoside monophosphate biosynthetic process; is a purine ribonucleoside monophosphate metabolic process
Child terms with annotated genes: AMP biosynthetic process (11); GMP biosynthetic process (11); IMP biosynthetic process (12); XMP biosynthetic process (5)
